Organism: Saccharomyces cerevisiae S288C
Source: Saccharomyces Genome Database phenotype annotations

Genes whose perturbation gives this phenotype (1):
- MND2 (Mnd2p): null, homozygous diploid, pachytene arrested, premature cleavage and degradation of Rec8p in meiosis; in an ndt80 ubr1 null background to prevent  PMID:15797380

Phenotype: protein/peptide modification: premature
The covalent modification of a specified protein.
